schneckenbecken dysplasia
Xenopus laevis, Alliance of Genome Resources disease annotations

An osteochondrodysplasia that is characterized by hypoplastic iliac bones, hypoplastic vertebral bodies, short ribs and broad long bones, prenatally lethal, has material basis in homozygous or compound heterozygous mutation in the SLC35D1 gene on chromosome 1p31.

Identifier: DOID:0050775
Synonyms: chondrodysplasia, lethal neonatal, with snail-like pelvis; SHNKND; SLC35D1-related disorder
Parent terms: is a osteochondrodysplasia
Evidence codes: IEA electronic annotation

Associated genes (2):
- slc35d1.L (solute carrier family 35 member D1 L homeolog): implicated via orthology, IEA based on SLC35D1 (Hsa)
- slc35d1.S (solute carrier family 35 member D1 S homeolog): implicated via orthology, IEA based on SLC35D1 (Hsa)
